GO term: L-cysteine transmembrane transport
Species: Bos taurus
Database: Gene Ontology annotations
Description: The directed movement of L-cysteine across a membrane.
Identifier: GO:1903712
Parent terms: is a L-cysteine transport; is a L-alpha-amino acid transmembrane transport
Aspect: biological process
Evidence codes: IEA electronic annotation

Genes annotated directly (2):
- MFSD12 (major facilitator superfamily domain containing 12): involved in, IEA
- SLC1A1 (solute carrier family 1 member 1): involved in, IEA
